visceral heterotaxy 11
Drosophila melanogaster, Alliance of Genome Resources disease annotations

A visceral heterotaxy that is characterized by a failure to generate normal left-right visceral asymmetry during embryogenesis, which can result in heterotaxy syndrome or situs inversus totalis and that has material basis in homozygous or compound heterozygous mutation in the CFAP45 gene on chromosome 1q23.

Identifier: DOID:0051025
Synonyms: autosomal visceral heterotaxy 11 with male infertility; HTX11; Visceral Heterotaxy 11, Autosomal
Parent terms: is a autosomal recessive disease; is a male infertility; is a Visceroatrial Heterotaxy, Autosomal Recessive
Evidence codes: IEA electronic annotation

Associated genes (1):
- CG11449 (uncharacterized protein): implicated via orthology, IEA based on CFAP45 (Hsa)
